ORC1 (origin recognition complex subunit 1) (part 2 of 2)
Homo sapiens, GTRD 20.06

Method: at least one ChIP-seq meta-cluster of the factor in the promoter, -1000 to +100 bp from the transcription start site

Bound genes, continued:
KCNK15, KCNK4, KCNK4-CATSPERZ, KCNQ2, KCNT1, KCNT2, KCTD10, KCTD11, KCTD15, KCTD2, KCTD21, KCTD5, KDELR1, KDM1B, KDM2A, KDM4B, KDM4C, KDM4D, KDM5B, KGD4, KHDRBS1, KIAA0040, KIAA0232, KIAA0319L, KIAA0586,
KIAA0930, KIAA1191, KIAA1328, KICS2, KIDINS220, KIF1B, KIF1C, KIF20A, KIF21B, KIF22, KIF26A, KIF27, KIFC2, KITLG, KIZ, KLC1, KLF10, KLF11, KLF15, KLF16, KLF4, KLF7, KLHDC3, KLHL20, KLHL21,
KLHL24, KLHL25, KLHL26, KLHL35, KLHL7, KLK1, KMT2A, KMT2B, KMT2D, KMT5A, KNL1, KNOP1, KRABD3, KRABD4, KRAS, KREMEN1, KRI1, KRR1, KRT18, KRT3, KRT6A, KRT7, KRT7-AS, KRT77, KRT8,
KSR1, KTI12, KTN1, KTN1-AS1, KYAT1, L3HYPDH, L3MBTL1, L3MBTL4, LACTB, LAMA5, LAMP2, LAMTOR2, LAMTOR4, LAMTOR5, LAMTOR5-AS1, LANCL2, LARP4, LAS1L, LAT, LCA5L, LCAT, LCK, LCLAT1, LCORL, LDLR,
LDLRAP1, LEKR1, LENEP, LEPR, LEPROT, LFNG, LGALS3, LGI3, LHX3, LIAS, LIFR, LIFR-AS1, LIG1, LIG4, LILRA5, LIMK1, LIN54, LIN7B, LIN9, LINC00051, LINC00173, LINC00339, LINC00487, LINC00554, LINC00560,
LINC00612, LINC00708, LINC00926, LINC00929, LINC00942, LINC01144, LINC01159, LINC01229, LINC01298, LINC01348, LINC01520, LINC01547, LINC01569, LINC01585, LINC01600, LINC01607, LINC01635, LINC01656, LINC01794, LINC01805, LINC01962, LINC01972, LINC02018, LINC02102, LINC02168,
LINC02205, LINC02213, LINC02226, LINC02280, LINC02321, LINC02356, LINC02453, LINC02465, LINC02506, LINC02532, LINC02593, LINC02596, LINC02608, LINC02624, LINC02688, LINC02722, LINC02845, LINC02870, LINC02882, LINC02897, LINC02980, LINC03040, LINC03143, LINC03152, LINGO1-AS2,
LIPT1, LIPT2, LIPT2-AS1, LITAF, LITAFD, LIX1L, LLGL2, LMBR1, LMF1, LMF2, LMNA, LMO4, LNCOC1, LNX2, LOC100419318, LOC100419654, LOC100420083, LOC100421842, LOC100422319, LOC100505774, LOC100506235, LOC101927702, LOC101928053, LOC101929270, LOC102723544,
LOC105369728, LOC105369885, LOC105372430, LOC105372480, LOC105372705, LOC105373496, LOC105374088, LOC105374971, LOC107985659, LOC121627959, LOC124900275, LOC124900284, LOC124900380, LOC124900430, LOC124901165, LOC124901405, LOC124902629, LOC124902709, LOC124903667, LOC124903852, LOC124904039, LOC124904048, LOC124904154, LOC124904411, LOC124904544,
LOC124904642, LOC124904695, LOC124904795, LOC124904890, LOC124904917, LOC127814295, LOC645967, LOC730098, LOH12CR2, LPAR5, LPGAT1, LPGAT1-AS1, LPIN1, LPXN, LRGUK, LRIF1, LRP6, LRPAP1, LRPPRC, LRRC1, LRRC14, LRRC27, LRRC28, LRRC3, LRRC3-DT,
LRRC37A5P, LRRC41, LRRC45, LRRC47, LRRC51, LRRC61, LRRC75B, LRRC8A, LRRFIP1, LRSAM1, LSAMP, LSG1, LSM10, LSM12, LSM14B, LSM7, LSR, LSS, LTAP1, LTBP3, LTBP4, LUC7L, LUC7L3, LUZP1, LXN,
LY86-AS1, LY9, LYPLA1, LYRM1, LYRM4, LYSET, LYSMD1, LYSMD4, LZIC, LZTS3, MACF1, MACO1, MACROH2A2, MAD2L1BP, MAD2L2, MADCAM1, MADD, MAF1, MAFK, MAFTRR, MAGED2, MAGI1, MAGI3, MAGOH, MAGOH-DT,
MAK16, MALAT1, MALSU1, MALT1, MALT1-AS1, MAML3, MAN1B1, MAN1B1-DT, MAN2A2, MAN2B2, MAN2C1, MANBAL, MAOA, MAP1A, MAP1LC3B, MAP1S, MAP2K1, MAP2K4, MAP3K1, MAP3K12, MAP3K21, MAP3K9, MAP3K9-DT, MAP7D1, MAP7D3,
MAPK10, MAPK15, MAPK6, MAPK6-DT, MAPK7, MAPK8, MAPK8IP3, MAPK9, MAPKAPK3, MAPKBP1, MAPRE1, MARCHF2, MARCHF6, MARCHF6-DT, MARCHF7, MARCHF8, MARK2, MARK4, MAST1, MAST3, MAST4, MAT2A, MATN1-AS1, MAU2, MAX,
MBD3L1, MBD4, MBD6, MBNL1, MBTD1, MBTPS2, MCEE, MCF2L, MCIDAS, MCL1, MCM3AP-AS1, MCM4, MCM7, MCM8, MCPH1, MCPH1-DT, MCTS2, MDC1, MDH1, MDH2, MDM4, MDS2, ME2, MEA1, MED11,
MED18, MED23, MED26, MED27, MED30, MED31, MEG3, MEGF11, MEGF6, MEIS1, MELTF-AS1, MEPCE, MESD, METAP2, Metazoa_SRP, METTL1, METTL15, METTL18, METTL25, METTL27, MEX3B, MEX3D, MFN1, MFN2, MFSD1,
MFSD12, MGAT1, MGLL, MGMT, MGRN1, MGST3, MHENCR, MIA2, MIA2-AS1, MIA3, MIB2, MICAL1, MICAL2, MICAL3, MICALL1, MICALL2, MICOS13, MID1IP1, MIEN1, MIER1, MIER2, MIER3, MIMS2, MINDY4B, MIR1256,
MIR1302-5, MIR132, MIR140, MIR151A, MIR1538, MIR191, MIR193B, MIR193BHG, MIR210, MIR210HG, MIR212, MIR2278, MIR23A, MIR3167, MIR3180-4, MIR3188, MIR3189, MIR3190, MIR3193, MIR323B, MIR337, MIR3613, MIR3663, MIR378D2HG, MIR3912,
MIR3936HG, MIR4284, MIR4449, MIR4458HG, MIR4470, MIR4479, MIR4512, MIR4632, MIR4655, MIR4726, MIR4727, MIR4734, MIR4757, MIR4798, MIR485, MIR4999, MIR499A, MIR5008, MIR5186, MIR5192, MIR548AL, MIR5589, MIR600HG, MIR638, MIR665,
MIR6715B, MIR6737, MIR6760, MIR6776, MIR6802, MIR6828, MIR762, MIR7845, MIR933, MIRLET7I, MITD1, MITF, MIX23, MKLN1, MKLN1-AS, MKNK1, MKNK2, MKRN1, MKRN2, MLEC, MLLT3, MLST8, MMD, MMGT1, MNAT1,
MOAP1, MOB1A, MOB3A, MOB4, MOCS2, MOCS3, MON1B, MORC3, MORF4L1, MORN2, MOV10, MPC1, MPHOSPH10, MPHOSPH6, MPHOSPH9, MPI, MPLKIP, MPPE1, MPST, MPV17, MPV17L2, MPZ, MRM3, MRNIP, MROH6,
MROH7, MROH8, MRPL11, MRPL12, MRPL13, MRPL14, MRPL16, MRPL21, MRPL24, MRPL3, MRPL30, MRPL34, MRPL38, MRPL39, MRPL4, MRPL40, MRPL41, MRPL44, MRPL46, MRPL49, MRPL55, MRPS11, MRPS16, MRPS2, MRPS22,
MRPS23, MRPS24, MRPS25, MRPS27, MRPS28, MRPS30, MRPS30-DT, MRPS31, MRPS31P5, MRPS34, MRPS6, MRTFA, MSH6, MSL1, MSMO1, MSMP, MSN, MSRB1, MST1, MST1R, MT-RNR1, MT-TF, MT-TP, MT2A, MTA1,
MTBP, MTCH1, MTCH2, MTCL1, MTCL2, MTCO3P24, MTCP1, MTDH, MTERF2, MTERF3, MTERF4, MTF1, MTF2, MTFMT, MTFR1, MTG2, MTHFD2L, MTHFR, MTIF2, MTMR1, MTMR12, MTMR14, MTMR4, MTMR7, MTMR9,
MTNAP1, MTND3P13, MTO1, MTOR, MTRFR, MTTP, MUC1, MUS81, MUTYH, MVD, MXI1, MYADM, MYBL1, MYBL2, MYDGF, MYEF2, MYEOV, MYG1, MYH10, MYH9, MYH9-DT, MYL11, MYL12-AS1, MYL12A, MYL12B,
MYL6, MYL6B-AS1, MYL9, MYO10, MYO19, MYO1B, MYO1C, MYO9A, MYO9B, MYORG, NAA38, NAA40, NAA50, NACA2, NACC1, NADK, NADSYN1, NAE1, NAGK, NAIF1, NANOS1, NANOS3, NAPEPLD, NARS1, NASP,
NAV2-AS4, NBPF1, NCALD, NCAN, NCAPG2, NCAPH2, NCBP2, NCBP2AS2, NCDN, NCEH1, NCK1, NCK1-DT, NCKAP5-AS2, NCOA3, NCOA4, NCOR1, NCOR2, NDC1, NDEL1, NDRG1, NDST2, NDUFA11, NDUFA12, NDUFA2, NDUFA3,
NDUFAB1, NDUFAF3, NDUFAF4, NDUFAF5, NDUFAF8, NDUFB1, NDUFB11, NDUFB3, NDUFB7, NDUFB9, NDUFC2, NDUFC2-KCTD14, NDUFS3, NDUFS7, NDUFV2, NDUFV2-AS1, NDUFV3, NEAT1, NECAB3, NECAP1, NECAP2, NECTIN3, NEDD4L, NEDD8, NEDD8-MDP1,
NEIL1, NEIL2, NEK3, NELFB, NELFCD, NENF, NEU3, NEURL1, NEURL2, NFASC, NFAT5, NFATC2IP, NFE2, NFE2L3, NFIB, NFIL3, NFIX, NFKB2, NFKBIB, NFKBID, NFKBIE, NFKBIL1, NFS1, NFYC, NHERF2,
NHP2, NHS, NHSL2, NIBAN2, NIBAN3, NINJ1, NIPAL3, NIPBL, NISCH, NIT1, NKAIN1, NLGN2, NLK, NLRC5, NME1, NME1-NME2, NME6, NMNAT1, NMRAL1, NMT2, NNT, NOA1, NOC2L, NOCT, NOL12,
NOL4L, NOL8, NOL9, NOLC1, NOP14, NOP16, NOP56, NOP9, NORAD, NOS3, NOSIP, NOTCH3, NOTUM, NOXA1, NPB, NPC2, NPEPPSP1, NPHP3, NPHP3-ACAD11, NPLOC4, NPM1, NPM1P49, NPR3, NPRL2, NPRL3,
NQO1, NQO1-DT, NQO2, NQO2-AS1, NR1H2, NR1H3, NR2C2, NR4A1, NR6A1, NRBP2, NRM, NSA2, NSD3, NSFL1C, NSL1, NSMCE4A, NSMF, NT5C1A, NT5C2, NT5DC3, NTAN1, NTAQ1, NTHL1, NUB1, NUBPL,
NUCB1, NUCB1-AS1, NUDCD1, NUDCD3, NUDT15, NUDT18, NUDT3, NUDT7, NUF2, NUMA1, NUMBL, NUP153, NUP155, NUP160, NUP214, NUP37, NUP54, NUS1, NUTF2, NUTM2B-AS1, NXF1, NXN, NXNL2, OAS3, ODC1,
OGA, OGDHL, OGFOD2, OGFOD3, OLIG1, ONECUT1, OPA1, OPN3, OR7A1P, OR7E47P, ORAI2, ORC5, ORC6, ORMDL1, ORMDL2, ORMDL3, OSBPL10, OSBPL11, OSBPL6, OSBPL9, OSCAR, OSGEPL1, OSGEPL1-AS1, OSGIN2, OSTM1-AS1,
OTUB1, OTUD4, OTUD5, OTUD7B, OTULIN, OTULIN-DT, OXCT1, OXLD1, OXR1, P2RX5, P2RX5-TAX1BP3, P2RY11, P4HB, PA2G4, PABPC1, PABPC1L, PACRGL, PACS1, PAFAH2, PAICS, PAK1, PALB2, PALS1, PAN2, PANK4,
PAQR3, PAQR4, PAQR5, PAQR9, PAQR9-AS1, PARD6A, PARK7, PARL, PARP16, PARP6, PARPBP, PARS2, PAWR, PAXIP1, PAXIP1-DT, PBX3, PCBD1, PCBD2, PCCA, PCDH1, PCGF2, PCID2, PCIF1, PCLAF, PCNA,
PCNT, PCNX4, PCNX4-DT, PCYOX1, PCYT1A, PDAP1, PDCD10, PDCD5, PDCD6, PDCD6IP, PDE2A, PDE2A-AS1, PDE3A, PDE6D, PDE7A, PDE8A, PDHA1, PDIA3, PDIA6, PDIK1L, PDK1, PDLIM2, PDLIM7, PDP1, PDPK1,
PDRG1, PDXDC1, PDXDC2P, PDXDC2P-NPIPB14P, PDYN, PEF1, PEG10, PELI1, PELI3, PEMT, PER2, PER3, PES1, PEX10, PEX11A, PEX13, PEX16, PEX19, PEX3, PEX39, PEX6, PFAS, PFDN1, PFDN2, PFDN4,
PFKFB4, PFKL, PFKM, PGA3, PGAM5, PGBD5, PGM2L1, PGM3, PHACTR4, PHB2, PHETA1, PHF1, PHF12, PHF13, PHF20, PHF21A, PHF3, PHF7, PHF8, PHKA2, PHLDB2, PHLPP1, PHLPP2, PHRF1, PHYKPL,
PI4KA, PIAS1, PIAS2, PIAS3, PICK1, PIERCE1, PIERCE2, PIF1, PIGB, PIGBOS1, PIGG, PIGQ, PIGU, PIGW, PIGX, PIK3C2B, PIK3C2G, PIK3R1, PIK3R3, PIM1, PIM2, PIP4K2A, PIP4K2B, PIP5K1C, PIP5KL1,
PIPOX, PISD, PITPNA, PITPNC1, PITPNM1, PITRM1, PITX1, PJVK, PKD1P6, PKD2L2, PKDCC, PKIG, PKM, PKMYT1, PKN1, PKN3, PKNOX1, PLA1A, PLAG1, PLAT, PLAUR, PLBD2, PLCB3, PLCD1, PLCD3,
PLD1, PLD2, PLEC, PLEKHA1, PLEKHA4, PLEKHA8, PLEKHF2, PLEKHG5, PLEKHG6, PLEKHH3, PLEKHM3, PLEKHO2, PLK2, PLPP1, PLSCR1, PLSCR3, PLXNA3, PLXNB2, PLXNB3, PLXND1, PM20D2, PMEL, PMEPA1, PMS1, PMS2,
PMS2P4, PMVK, PNKP, PNN, PNPLA6, PNPLA7, PNPLA8, PNRC1, PNRC1-DT, PNRC2, POC1A, PODNL1, POLB, POLD1, POLD3, POLD4, POLDIP2, POLE3, POLG, POLG-DT, POLK, POLM, POLN, POLR1A, POLR1B,
POLR1E, POLR1G, POLR2B, POLR2C, POLR2H, POLR2I, POLR2L, POLR3B, POLR3D, POLR3E, POMGNT1, POMT2, POP7, POR, POU6F1, PPAN, PPARG, PPAT, PPCDC, PPCS, PPDPF, PPDPFL, PPFIA1, PPFIA3, PPFIA4,
PPFIBP1, PPIB, PPIG, PPIL4, PPIL6, PPM1A, PPM1B, PPM1J, PPM1N, PPME1, PPOX, PPP1CA, PPP1CB, PPP1R12A, PPP1R12A-AS1, PPP1R12B, PPP1R12C, PPP1R13B, PPP1R13B-DT, PPP1R13L, PPP1R18, PPP1R1B, PPP1R2, PPP1R21, PPP1R7,
PPP2R2A, PPP2R2D, PPP2R5A, PPP2R5B, PPP2R5C, PPP2R5E, PPP4R3A, PPP4R3B, PPP4R3B-DT, PPP5D1P, PPP6C, PPP6R1, PPRC1, PPT2, PPT2-EGFL8, PQBP1, PRAMEF18, PRB4, PRCC, PRCP, PRDM10, PRDM10-DT, PRDM11, PRDM4, PRDX1,
PRDX2, PRDX4, PRELID3A, PRELID3B, PREX1, PRIMPOL, PRKAA1, PRKAG2, PRKAR2A, PRKAR2A-AS1, PRKCB, PRKCI, PRKCZ, PRKCZ-DT, PRKD2, PRKDC, PRKRA, PRKRIP1, PRMT1, PRMT2IP, PRMT7, PRMT9, PROM2, PROSER3, PRP4K,
PRPF39, PRPF39-DT, PRPF40A, PRPF40B, PRPF8, PRPSAP1, PRPSAP2, PRR20G, PRR3, PRR5, PRRC1, PRRC2C, PRRG2, PRRG4, PRRT1, PRSS27, PRTG, PRXL2B, PSCA, PSIP1, PSMA7, PSMB6, PSMB7, PSMC1, PSMC2,
PSMD11, PSMD13, PSME1, PSME3, PSMF1, PSMG3, PSMG3-AS1, PSMG4, PSRC1, PSTK, PTAR1, PTBP3, PTCD1, PTCD2, PTCD3, PTDSS1, PTDSS2, PTEN, PTER, PTGDS, PTGER4, PTGS1, PTOV1, PTOV1-AS1, PTP4A1,
PTP4A2, PTPA, PTPN1, PTPN12, PTPN2, PTPN21, PTPRA, PTPRE, PTPRG-AS1, PTPRH, PTPRM, PTPRN2, PTPRU, PTPRVP, PTRH1, PTTG1IP, PUF60, PUS10, PUS7, PVRIG, PWWP2A, PWWP3A, PXN-AS1, PYCR1, PYCR2,
PYCR3, PYGO2, QRICH1, QRICH2, QSOX2, QTGAL, QTMAN, QTRT2, RAB11A, RAB11B, RAB11B-AS1, RAB11FIP1, RAB11FIP4, RAB11FIP5, RAB14, RAB18, RAB22A, RAB26, RAB27A, RAB28, RAB29, RAB2B, RAB3A, RAB3IL1, RAB3IP,
RAB3IP-DT, RAB40B, RAB43, RAB4A, RAB5B, RAB5C, RAB6A, RAB7B, RAB8A, RAB8B, RABAC1, RABEP2, RABGGTA, RACK1, RAD1, RAD21L1, RAD50, RAD51, RAD51AP2, RAD51C, RAD52, RAD54L, RAD9A, RAET1K, RAF1,
RAI1, RAI2, RALA, RALBP1, RALGDS, RALY, RAMAC, RAN, RANBP10, RANGAP1, RAP2B, RAP2C-AS1, RAPGEF3, RAPGEF5, RASIP1, RASSF4, RASSF5, RAVER1, RBBP5, RBBP6, RBCK1, RBFOX1, RBKS, RBL2, RBM10,
RBM15, RBM15-AS1, RBM27, RBM27-POU4F3, RBM28, RBM3, RBM38, RBM39, RBM42, RBM4B, RBMS1, RBP4, RBPJ, RBPMS, RBX1, RC3H1, RC3H1-DT, RCCD1, RCN1, RDH5, RDM1P5, REC114, RECQL4, REG4, REL,
REL-DT, RELL2, RELT, REPIN1, REPS1, REV3L, REX1BD, REXO1, REXO2, REXO4, RFC2, RFC5, RFK, RFX1, RFX5, RFX5-AS1, RFX8, RFXANK, RGMB, RGMB-AS1, RGS13, RGS14, RGS16, RGS5, RGS9BP,
RHBDD3, RHBDF2, RHCE, RHOA, RHOF, RHOT2, RIBC1, RIC8A, RIC8B, RIMOC1, RIMS3, RIPOR3, RITA1, RLF, RMDN2, RMDN3, RMND1, RMND5A, RMND5B, RMP24, RN7SKP114, RN7SKP160, RN7SKP226, RN7SKP290, RN7SL187P,
RN7SL2, RN7SL240P, RN7SL30P, RN7SL411P, RN7SL444P, RN7SL472P, RN7SL482P, RN7SL521P, RN7SL551P, RN7SL553P, RN7SL650P, RN7SL664P, RN7SL66P, RNA5SP335, RNA5SP379, RNA5SP465, RNASE4, RNASEH2A, RNASEH2C, RNASEK, RNASEK-C17orf49, RNF121, RNF123, RNF126, RNF138,
RNF151, RNF166, RNF19B, RNF223, RNF32, RNF34, RNF38, RNF44, RNF6, RNF7, RNFT1, RNFT1-DT, RNH1, RNPEP, RNU1-72P, RNU1-78P, RNU11-6P, RNU5F-1, RNU6-1045P, RNU6-237P, RNU6-243P, RNU6-563P, RNU6-572P, RNU6-604P, RNU6-696P,
RNU6-8, RNU6-841P, RNU6-92P, RNU7-105P, RNU7-27P, RNVU1-14, RNVU1-15, RNVU1-34, RNVU1-6, RNY1, RNY4P10, RO60, ROBO1, ROCK2, ROGDI, ROMO1, RORC, RP9, RP9P, RPAP1, RPGRIP1L, RPH3A, RPIA, RPL10A, RPL10P15,
RPL12, RPL13P7, RPL14, RPL18, RPL18A, RPL19, RPL22, RPL22L1, RPL23, RPL26L1, RPL26L1-AS1, RPL29, RPL29P35, RPL31, RPL34, RPL35, RPL36, RPL37, RPL39L, RPL5, RPL7A, RPL7P3, RPL7P57, RPL9, RPL9P20,
RPN2, RPP14, RPP40, RPRD1B, RPS11, RPS13, RPS13P8, RPS14, RPS15, RPS15A, RPS17, RPS18P3, RPS19, RPS2, RPS20, RPS25, RPS27L, RPS4XP16, RPS6, RPS6KB2, RPS6KC1, RPS7, RPSAP31, RPUSD1, RPUSD2,
RPUSD4, RRAGA, RRAS2, RRM1, RRM2B, RRP1, RRP15, RRP7BP, RRP8, RRS1, RRS1-DT, RSAD1, RSBN1, RSBN1L, RSF1, RTEL1, RTEL1-TNFRSF6B, RTF1, RTF2, RTKN2, RTN2, RTN4R, RTRAF, RTTN, RUMY2,
RUSC1, RUSC2, RUVBL1, RWDD1, RXRB, RXYLT1, S100A11, S100A14, SAC3D1, SACK1D, SACM1L, SACS, SAG, SAMD11, SAMM50, SAPCD2, SAR1A, SAR1B, SARAF, SARNP, SASS6, SAXO1, SAXO2, SAXO4, SAXO5,
SBNO1, SBNO1-AS1, SBNO2, SCAF1, SCAF11, SCAF4, SCAF8, SCAMP3, SCAMP5, SCAND1, SCAP, SCAPER, SCARB1, SCD, SCIRT, SCLT1, SCNN1D, SCO1, SCPEP1, SCRIB, SCRN2, SCYL1, SDCBP2, SDCCAG8, SDHAF3,
SDHAP2, SEC11A, SEC11C, SEC13, SEC14L5, SEC22B, SEC61A1, SEC61B, SEC63, SECISBP2, SECISBP2L, SEH1L, SEL1L, SELENOH, SELENOI, SELENOP, SELENOS, SELENOW, SEMA3B, SEMA3C, SEMA6C, SEMA6D, SENP1, SENP3, SENP8,
SEPTIN1, SEPTIN10, SEPTIN2, SEPTIN6, SEPTIN7, SEPTIN7-DT, SEPTIN8, SEPTIN9, SEPTIN9-DT, SERBP1, SERHL, SERINC5, SERPINE3, SERPINI1, SERTAD1, SERTAD2, SESN1, SETD1A, SETD3, SETD5, SETD6, SETMAR, SETX, SF3A3, SF3B6,
SFMBT1, SFN, SFTPC, SFXN5, SGCA, SGCE, SGK1, SGK2, SGK3, SGMS1, SGO1, SGSH, SGSM2, SGTB, SH2B3, SH2D2A, SH2D3A, SH2D3C, SH3BGR, SH3BP4, SH3BP5L, SH3GLB1, SH3GLB2, SHANK2, SHARPIN,
SHB, SHC1, SHFL, SHISA7, SHKBP1, SHLD2, SHMT1, SHROOM1, SHROOM3, SIAE, SIAH1, SIAH2, SIGMAR1, SIKE1, SIMC1, SIPA1, SIPA1L3, SIRAL1, SIRT2, SIRT3, SIRT4, SIVA1, SIX5, SKAP2, SKIC8,
SKP1, SLA2, SLAIN2, SLBP, SLC11A2, SLC12A5, SLC12A7, SLC12A8, SLC12A9, SLC12A9-AS1, SLC15A3, SLC15A4, SLC16A1, SLC16A3, SLC16A5, SLC16A7, SLC17A7, SLC19A2, SLC1A3, SLC1A7, SLC20A2, SLC22A15, SLC22A4, SLC22A5, SLC22A8,
SLC24A1, SLC25A1, SLC25A13, SLC25A19, SLC25A20, SLC25A25, SLC25A33, SLC25A37, SLC25A40, SLC25A5, SLC25A5-AS1, SLC26A11, SLC26A9, SLC27A1, SLC27A3, SLC27A5, SLC29A1, SLC2A11, SLC2A13, SLC2A8, SLC30A5, SLC30A6, SLC30A6-DT, SLC31A1, SLC33A1,
SLC35A3, SLC35A4, SLC35B4, SLC35C1, SLC35E2B, SLC35H1, SLC36A4, SLC38A2, SLC38A3, SLC39A1, SLC39A10, SLC39A13, SLC39A14, SLC39A3, SLC41A1, SLC41A3, SLC41A3-AS1, SLC43A1, SLC44A1, SLC44A2, SLC45A3, SLC46A1, SLC48A1, SLC4A1, SLC4A2,
SLC4A3, SLC4A7, SLC4A8, SLC4A8-AS1, SLC50A1, SLC51A, SLC5A3, SLC5A6, SLC60A1, SLC60A2, SLC60A2-DT, SLC66A1, SLC6A6, SLC71A1, SLC75A1, SLC7A6OS, SLC8A3, SLC8B1, SLC9A6, SLC9A7, SLC9B1, SLC9D1, SLEAR, SLF1, SLIT1,
SLITRK1, SLTM, SLX9, SMAD3, SMAD6, SMAP1, SMAP2, SMARCA2, SMARCA4, SMARCAL1, SMARCD2, SMC1A, SMC3, SMC5, SMG1, SMG1P3, SMG7, SMG7-AS1, SMG8, SMIM10L2B, SMIM13, SMIM19, SMIM7, SMPD2, SMYD2,
SNAI1, SNAP29, SNAP47, SNAPC2, SNAPC3, SNAPC4, SNAPC5, SNAPIN, SND1, SNED1, SNF8, SNHG10, SNHG11, SNHG12, SNHG15, SNHG19, SNHG21, SNHG28, SNHG29, SNHG32, SNORA13, SNORA14B, SNORA16A, SNORA21, SNORA24B,
SNORA26, SNORA57, SNORA78, SNORD105, SNORD115-17, SNORD12C, SNORD36A, SNORD36C, SNORD48, SNORD54, SNORD60, SNORD95, SNRNP200, SNRNP27, SNRPA, SNRPD3, SNRPE, SNTB2, SNUPN, SNX1, SNX11, SNX12, SNX13, SNX21, SNX24,
SNX6, SNX8, SOCS4, SOCS5, SOD2, SOS1, SOWAHC, SOX13, SOX15, SOX2-OT, SOX7, SOX9, SOX9-AS1, SP1, SP2, SP4, SPA17, SPACA3, SPAG1, SPAG4, SPAG5, SPAST, SPATA17, SPATA24, SPATA2L,
SPCS3, SPCS3-AS1, SPDL1, SPECC1, SPECC1-DT, SPEF2, SPEM1, SPESP1, SPG21, SPHK2, SPIB, SPICE1, SPPL2B, SPR, SPRYD7, SPSB1, SPTAN1, SPTBN1, SPTBN2, SPTBN4, SPTSSA, SPX, SQLE, SQLE-DT, SQSTM1,
SRA1, SREK1IP1, SRGAP2C, SRGAP3, SRI, SRM, SRP14, SRP14-DT, SRPK1, SRPK2, SRPK3, SRRM2, SRRM2-AS1, SRRT, SRSF1, SRSF10, SRSF6, SRXN1, SS18, SS18L1, SSBP1, SSC4D, SSH2, SSH3, SSR1,
SSRP1, SSTR2, SSU72, SSU72-AS1, SSX5, ST3GAL2, ST6GALNAC4, ST6GALNAC6, STAM2, STAP2, STARD3, STARD9, STAT5A, STAU1, STC2, STEEP1, STK10, STK17A, STK25, STK32C, STK35, STK40, STKLD1, STMN2, STMN3,
STN1, STOML1, STOML2, STPG1, STRADA, STRAP, STRBP, STRIP1, STRIP2, STRN4, STT3B, STX16, STX16-NPEPL1, STX18, STX18-AS1, STX1A, STXBP1, STXBP2, STXBP4, STYX, STYXL1, SUCO, SUGCT, SUGP1, SULT6B1,
SUN1, SUPT3H, SUPT4H1, SURF1, SURF4, SV2C, SVBP, SVIP, SWT1, SYNCRIP, SYNGAP1, SYNGR3, SYNM, SYP, SYPL1, SYPL1P2, SYS1, SYS1-DBNDD2, SYT5, SYVN1, SZRD1, TAB3, TACC1, TACC2, TACO1,
TACR2, TADA2A, TADA3, TAF10, TAF13, TAF15, TAF2, TAF4, TAF5L, TAF5LP1, TAFA2, TAGLN, TAGLN2, TAGLN2P2, TANC1, TAP2, TARBP2, TARDBP, TARS2, TARS3, TAS1R1, TASOR, TASOR2, TATDN1, TATDN3,
TBC1D1, TBC1D10B, TBC1D13, TBC1D14, TBC1D16, TBC1D17, TBC1D24, TBC1D31, TBC1D9B, TBCB, TBCCD1, TBCD, TBL1X, TBL3, TBX6, TC2N, TCAIM, TCAM1P, TCEA1, TCEA2, TCERG1, TCF25, TCF3, TCFL5, TCIRG1,
TCP11L2, TCTA, TCTN1, TDP2, TDRD3, TEAD1, TEAD3, TEC, TECPR2, TECR, TEDC1, TEDC2, TEFM, TELO2, TEN1, TEN1-CDK3, TENM3, TENT4A, TENT4B, TENT5A, TEPSIN, TERT, TES, TESMIN, TEX14,
TEX2, TEX22, TEX261, TEX38, TFAP2A, TFE3, TFEB, TFRC, TGIF2, TGS1, THADA, THAP4, THEM6, THOP1, THRAP3, THTPA, THUMPD1, THUMPD3, THUMPD3-AS1, THYN1, TIGD5, TIGD6, TIGD7, TIMM17B, TIMM21,
TIMM29, TIMM44, TIMM9, TIMMDC1, TINAG, TIPIN, TJP1, TJP2, TJP3, TK1, TLCD2, TLE5, TLE6, TLNRD1, TM2D3, TM4SF19-AS1, TM4SF5, TM7SF3, TMA16, TMA7B, TMBIM1, TMCO6, TMED7, TMED7-TICAM2, TMEM101,
TMEM105, TMEM11, TMEM11-DT, TMEM115, TMEM116, TMEM120B, TMEM128, TMEM131, TMEM131L, TMEM134, TMEM141, TMEM145, TMEM160, TMEM165, TMEM179B, TMEM183A, TMEM184A, TMEM184B, TMEM186, TMEM191A, TMEM200B, TMEM201, TMEM219, TMEM222, TMEM223,
TMEM242, TMEM250, TMEM254, TMEM256, TMEM258, TMEM259, TMEM260, TMEM266-AS1, TMEM267, TMEM38A, TMEM41A, TMEM41B, TMEM43, TMEM45A, TMEM47, TMEM52, TMEM63A, TMEM63B, TMEM68, TMEM69, TMEM70, TMEM72-AS1, TMEM87B, TMEM9, TMEM97,
TMIGD3, TMSB10, TMTC3, TMUB2, TNFAIP8, TNFRSF10A, TNFRSF10A-DT, TNFRSF12A, TNFRSF19, TNFRSF1A, TNFRSF1B, TNFRSF6B, TNFRSF8, TNK1, TNK2, TNKS2-DT, TNNC1, TNPO3, TNRC6B, TNRC6C, TNS2, TNXB, TOB2, TOE1, TOM1L2,
TOMM5, TOMM7, TONSL, TOP1MT, TOP3B, TOR1AIP1, TOR1B, TOR2A, TOR3A, TOX4, TP53BP1, TP53I3, TPBG, TPCN2, TPD52L2, TPGS2, TPI1, TPI1P2, TPM4, TPMT, TPP2, TPPP, TPRG1L, TPRN, TPRXL,
TPST2, TPX2, TRA2B, TRADD, TRAF2, TRAF3, TRAF3IP2-AS1, TRAF7, TRAJ23, TRAJ24, TRAPPC1, TRAPPC3, TRAPPC4, TRAPPC9, TRDMT1, TRERF1, TREX1, TREX2, TRGV2, TRIAP1, TRIB1, TRIM13, TRIM15, TRIM27, TRIM29,
TRIM3, TRIM32, TRIM36, TRIM37, TRIM39, TRIM44, TRIM47, TRIM62, TRIM69, TRIP10, TRIP13, TRIP4, TRIP6, TRIQK, TRIT1, TRMT1, TRMT10A, TRMT13, TRMT1L, TRMT6, TRMT61B, TRPC4AP, TRPM4, TRUB2, TSC2,
TSEN15, TSEN54, TSFM, TSGA10, TSHZ2, TSLIG3B, TSLIG3C, TSNARE1, TSNAXIP1, TSPAN10, TSPAN12, TSPAN17, TSPAN18, TSPAN4, TSR1, TSSC4, TSSK3, TST, TSTD3, TTBK2, TTC13, TTC16, TTC19, TTC21B, TTC23,
TTC27, TTC31, TTC33, TTC4, TTC41P, TTC9C, TTF1, TTF2, TTI1, TTLL12, TTLL5, TTLL7, TTYH3, TUBB3, TUBGCP3, TUBGCP6, TUFT1, TUT1, TUT4, TVP23B, TWF1, TXLNG, TXNDC5, TXNDC9, TXNIP,
TXNL4A, TYMP, TYMS, TYRO3, TYW3, U2SURP, U2SURP-AS1, U6, UACA, UAP1, UBA1, UBA2, UBA5, UBAC1, UBAP2, UBAP2L, UBE2A, UBE2B, UBE2E2, UBE2E2-DT, UBE2J2, UBE2O, UBE2Q1, UBE2U, UBE2V1,
UBE2W, UBE3A, UBE3B, UBE4A, UBIAD1, UBL4A, UBOX5-AS1, UBP1, UBQLN4, UBR2, UBTF, UBXN8, UCHL3, UCHL5, UCK1, UCKL1, UCP2, UFC1, UFD1, UFL1, UFSP1, UFSP2, UGCG, UGDH, UGDH-AS1,
UGP2, UGT3A2, UHMK1, UIMC1, ULBP3, ULK1, ULK3, ULK4, UNC45A, UNC50, UNC93B1, UNK, UPF1, UPF3A, UPRT, UQCC6, UQCR10, UQCR11, UQCRC2, UQCRH, UQCRQ, URAHP, URB1, URB2, URI1,
UROS, USB1, USP13, USP14, USP15, USP20, USP21, USP25, USP3, USP30, USP31, USP35, USP36, USP37, USP43, USP48, USP49, USP5, USPL1, UTP15, UTP18, UTP3, UTRN, UVSSA, VAMP1,
VAMP3, VAMP4, VAMP7, VAPB, VARS1, VARS2, VASH2, VAV2, VCF1, VCPIP1, VCPKMT, VDR, VEGFA, VEZF1, VEZT, VGLL4, VIPAS39, VMA12, VMAC, VPS13B, VPS13B-DT, VPS25, VPS33A, VPS35, VPS37A,
VPS45, VPS4A, VPS51, VPS72, VPS9D1, VRK1, VRK2, VRK3, VRTN, VSIG10, VSIG10L, VSIR, VTRNA1-2, VWA3A, VWA5B2, VWCE, WARS1, WAS, WASF1, WASF2, WASHC5, WASL, WASL-DT, WBP11, WBP2,
WDFY2, WDHD1, WDPCP, WDR1, WDR11, WDR11-DT, WDR20, WDR24, WDR25, WDR26, WDR27, WDR31, WDR36, WDR37, WDR38, WDR4, WDR45B, WDR47, WDR5, WDR54, WDR6, WDR7-OT1, WDR73, WDR74, WDR76,
WDR81, WDR83, WDR87, WDR91, WDR93, WDTC1, WEE2-AS1, WFDC12, WFDC3, WFIKKN1, WHAMM, WHR1, WIPI1, WNK1, WNT7B, WRAP53, WWP1, WWP2, WWTR1, WWTR1-AS1, XNDC1N, XPNPEP1, XPO4, XPO6, XPO7,
XPR1, XRCC1, XRCC3, XRCC6, XXYLT1, YBX1, YDJC, YEATS4, YIF1B, YIPF2, YIPF6, YJU2, YOD1, YTHDC1, YTHDC2, YTHDF3, YWHAQ, YY1AP1, Y_RNA, Z69706.1, Z98752.4, Z99572.1, ZBTB11, ZBTB17, ZBTB18,
ZBTB22, ZBTB24, ZBTB26, ZBTB3, ZBTB35, ZBTB37, ZBTB38, ZBTB4, ZBTB40, ZBTB45, ZBTB48, ZBTB7A, ZBTB7B, ZC2HC1A, ZC3H10, ZC3H14, ZC3H6, ZC3HAV1L, ZC3HC1, ZCCHC10, ZCCHC24, ZCCHC4, ZCCHC8, ZCCHC9, ZDHHC1,
ZDHHC13, ZDHHC14, ZDHHC2, ZDHHC5, ZDHHC9, ZEB1, ZEB1-AS1, ZER1, ZFAND3, ZFAND3-DT, ZFAS1, ZFHX2, ZFP14, ZFP2, ZFP91, ZFR, ZFTRAF1, ZFX, ZFX-AS1, ZFYVE1, ZFYVE19, ZFYVE21, ZHX1, ZHX1-C8orf76, ZHX2,
ZKSCAN2, ZMIZ2, ZMPSTE24, ZMYM2, ZMYM3, ZMYM4, ZMYM5, ZMYND12, ZNF10, ZNF140, ZNF146, ZNF148, ZNF165, ZNF174, ZNF195, ZNF200, ZNF205, ZNF213-AS1, ZNF219, ZNF225, ZNF225-AS1, ZNF226, ZNF232, ZNF232-AS1, ZNF251,
ZNF263, ZNF276, ZNF277, ZNF281, ZNF282, ZNF300, ZNF302, ZNF319, ZNF320, ZNF321P, ZNF324, ZNF333, ZNF335, ZNF337, ZNF341, ZNF341-AS1, ZNF35, ZNF385A, ZNF391, ZNF398, ZNF408, ZNF41, ZNF425, ZNF432, ZNF436,
ZNF436-AS1, ZNF441, ZNF444, ZNF449, ZNF460, ZNF460-AS1, ZNF473, ZNF48, ZNF503-AS2, ZNF513, ZNF524, ZNF530, ZNF536, ZNF548, ZNF554, ZNF557, ZNF558, ZNF561, ZNF561-AS1, ZNF565, ZNF567, ZNF568, ZNF56P, ZNF574, ZNF579,
ZNF580, ZNF581, ZNF583, ZNF589, ZNF592, ZNF605, ZNF616, ZNF622, ZNF628, ZNF639, ZNF641, ZNF646, ZNF652, ZNF652-AS1, ZNF654, ZNF668, ZNF687, ZNF687-AS1, ZNF692, ZNF692-DT, ZNF695, ZNF697, ZNF7, ZNF718, ZNF721,
ZNF740, ZNF746, ZNF75A, ZNF75D, ZNF76, ZNF765, ZNF767P, ZNF77, ZNF770, ZNF771, ZNF775, ZNF780A, ZNF805, ZNF821, ZNF836, ZNF841, ZNF891, ZNFX1, ZNRF2, ZP1, ZSCAN10, ZSCAN16-AS1, ZSCAN20, ZSCAN22, ZSCAN32,
ZSCAN9, ZSWIM3, ZSWIM7, ZSWIM8, ZWINT
